Set: abnormal skin coloration
Species: Mus musculus (genes given as human orthologs)
Database: Harmonizome dataset MPO Gene-Phenotype Associations
Description: a variation in an expected skin color or complexion that may be due to inflammation, pigment defects or other causes (Mammalian Phenotype Ontology, MP_0011239)
Link: http://www.informatics.jax.org/searches/Phat.cgi?id=MP:0011239
Set type: phenotype
Association: gene-phenotype associations from phenotyping studies of knockout mice
Measurement: association by various assays depending on phenotype

Genes (74):
RAG1, TP53, MITF, BLOC1S3, KITLG, BARX2, GNA11, MCOLN3, CBL, KRT2, TTC7A, ASCL1, TRAF6, EDA, SOX10, AEBP2, LMNA, HPS1, FOXN1, CBX6, SLC24A5, HPS6, MYO5A, CTLA4, TAL1,
PAX3, GNAQ, MC1R, POLH, ASIP, ABCA4, BRAF, LYST, EN1, KIT, KRT4, PTPN6, RAB27A, IKBKG, CHRNG, AP3B1, SLC45A2, SPTA1, BRCA1, IL22RA1, HPS5, ADAMTS20, RPS19, TYR, MDM4,
EDARADD, ANK1, MYO7A, MYO10, DUSP1, EGFR, USP4, DSG4, RPS20, MDM2, RAB38, ATP7A, KRT1, ACD, SNAI2, DOCK7, RPL27A, FGFR2, OCA2, RECQL4, DST, HPS4, EDNRB, SPAG9
